RNA methyltransferase activity
Candida dubliniensis CD36, Gene Ontology annotations

Catalysis of the transfer of a methyl group from a donor to a nucleoside residue in an RNA molecule.

Identifier: GO:0008173
Parent terms: is a methyltransferase activity; is a catalytic activity, acting on RNA
Child terms with annotated genes: tRNA methyltransferase activity (3); rRNA methyltransferase activity (2)
Aspect: molecular function
Evidence codes: IEA electronic annotation

Genes annotated directly: enables, IEA (7):
- CD36_19380 (mitochondrial rRNA methyltransferase)
- CD36_26940 (rRNA (cytosine-C5-)-methyltransferase)
- CD36_28860 (uncharacterized protein)
- CD36_29480 (rRNA (cytosine-C5-)-methyltransferase)
- CD36_29640 (tRNA (cytosine-5-)-methyltransferase)
- CD36_43570 (tRNA (guanosine(18)-2'-O)-methyltransferase)
- TRM2 (Trm2p)

Further genes annotated to more specific terms (5):
DIM1, CD36_87310, TRM1, RRP8, CD36_20840
